Organism: Xenopus laevis
Source: Alliance of Genome Resources disease annotations
Evidence codes: IEA electronic annotation

Associated genes (2):
- lmna.L (lamin A/C L homeolog): implicated via orthology, IEA based on LMNA (Hsa)
- lmna.S (lamin A/C S homeolog): implicated via orthology, IEA based on LMNA (Hsa)

Disease: dilated cardiomyopathy-hypergonadotropic hypogonadism syndrome
A syndrome characterized by dilated cardiomyopathy and hypergonadotropic hypogonadism that has material basis in heterozygous mutation in the LMNA gene on chromosome 1q22.
Identifier: DOID:0111584
Synonyms: cardiogenital syndrome; cardiomyopathy with primary testicular failure; congestive cardiomyopathy-hypergonadotropic hypogonadism syndrome; congestive cardiomyopathy with hypergonadotropic hypogonadism; congestive or dilated cardiomyopathy with hypergonadotropic hypogonadism; dilated cardiomyopathy with hypergonadotropic hypogonadism
Parent terms: is a autosomal dominant disease; is a dilated cardiomyopathy; is a gonadal dysgenesis; is a syndrome; is a Laminopathies
